GO term: protein desumoylation
Species: Arabidopsis thaliana
Database: Gene Ontology annotations
Description: The process in which a SUMO protein (small ubiquitin-related modifier) is cleaved from its target protein.
Identifier: GO:0016926
Synonyms: desumoylation; protein desumolation
Parent terms: is a peptidyl-lysine modification; is a protein modification by small protein removal
Aspect: biological process
Evidence codes: IBA biological aspect of ancestor; IDA direct assay; IEA electronic annotation; ISS sequence or structural similarity

Genes annotated directly (10):
- AT1G09730 (Cysteine proteinases superfamily protein): involved in, ISS PMID:16920872
- AT3G48480 (Cysteine proteinases superfamily protein): involved in, IEA
- AT4G08430 (Ulp1 protease family protein): involved in, IBA
- AT4G33620 (Cysteine proteinases superfamily protein): involved in, ISS PMID:16920872
- AT5G45570 (Ulp1 protease family protein): involved in, IBA
- ESD4 (Cysteine proteinases superfamily protein): involved in, IDA PMID:16920872; IBA; IEA
- OTS2 (Cysteine proteinases superfamily protein): acts upstream of or within, IDA PMID:16740136 | involved in, IDA PMID:16920872; IEA
- ULP1A (UB-like protease 1A): acts upstream of or within, IDA PMID:16740136 | involved in, IBA; IEA
- ULP1B (UB-like protease 1B): involved in, IBA
- ULP1D (UB-like protease 1D): acts upstream of or within, IDA PMID:16740136 | involved in, IDA PMID:16920872; IEA

Shown not to apply (1):
- AMSH3 (associated molecule with the SH3 domain of STAM 3): involved in, IDA PMID:20543027
